Organism: Mus musculus
Source: TFLink, small- and large-scale evidence (part 4 of 5)

Targets, continued:
Pcolce, Pcolce2, Pcp4, Pcsk4, Pcsk5, Pcsk7, Pcsk9, Pctp, Pcx, Pcyox1, Pcyox1l, Pcyt1a, Pcyt1b, Pcyt2, Pdap1, Pdc, Pdcd1, Pdcd10, Pdcd11, Pdcd1lg2, Pdcd2, Pdcd2l, Pdcd4, Pdcd5, Pdcd6,
Pdcd6ip, Pdcd7, Pdcl, Pdcl3, Pde10a, Pde11a, Pde12, Pde1a, Pde1b, Pde1c, Pde3b, Pde4a, Pde4b, Pde4c, Pde4d, Pde4dip, Pde5a, Pde6d, Pde7a, Pde7b, Pde8a, Pde8b, Pde9a, Pdf, Pdgfa,
Pdgfb, Pdgfc, Pdgfd, Pdgfra, Pdgfrb, Pdgfrl, Pdha1, Pdhb, Pdhx, Pdia3, Pdia4, Pdia5, Pdia6, Pdik1l, Pdk1, Pdk2, Pdk3, Pdk4, Pdlim1, Pdlim2, Pdlim3, Pdlim4, Pdlim5, Pdlim7, Pdp1,
Pdp2, Pdpk1, Pdpr, Pdrg1, Pds5a, Pds5b, Pdss1, Pdss2, Pdxdc1, Pdxk, Pdxp, Pdzd11, Pdzd2, Pdzd7, Pdzd8, Pdzd9, Pdzk1, Pdzk1ip1, Pdzph1, Pdzrn3, Pea15a, Peak1, Pear1, Pebp1, Pecam1,
Pecr, Peds1, Pef1, Peg12, Peg3, Peli1, Peli2, Peli3, Pelo, Pelp1, Pemt, Pepd, Pepf, Per1, Per2, Per3, Perm1, Perp, Pes1, Pet100, Pet117, Pex1, Pex10, Pex11a, Pex11b,
Pex11g, Pex12, Pex13, Pex14, Pex16, Pex19, Pex26, Pex3, Pex5, Pex6, Pex7, Pf4, Pfas, Pfdn1, Pfdn2, Pfdn4, Pfdn5, Pfdn6, Pfkfb1, Pfkfb2, Pfkfb3, Pfkfb4, Pfkl, Pfkm, Pfkp,
Pfn1, Pfn2, Pfn4, Pgam1, Pgam5, Pgap1, Pgap2, Pgap3, Pgap4, Pgap6, Pgbd1, Pgbd5, Pgd, Pgf, Pgghg, Pggt1b, Pgk1, Pgk2, Pgls, Pglyrp1, Pglyrp2, Pgm1, Pgm2, Pgm2l1, Pgm3,
Pgp, Pgpep1, Pgpep1l, Pgrmc1, Pgrmc2, Pgs1, Phactr1, Phactr2, Phactr3, Phactr4, Phax, Phb1, Phb2, Phc2, Phc3, Pheta1, Pheta2, Phf1, Phf10, Phf11, Phf11a, Phf11b, Phf12, Phf13, Phf14,
Phf19, Phf2, Phf20, Phf20l1, Phf21a, Phf21b, Phf23, Phf24, Phf3, Phf5a, Phf6, Phf7, Phf8, Phgdh, Phip, Phka1, Phka2, Phkb, Phkg1, Phkg2, Phlda1, Phlda3, Phldb1, Phldb2, Phldb3,
Phlpp1, Phlpp2, Phospho1, Phospho2, Phpt1, Phrf1, Phtf1, Phtf2, Phxr2, Phxr4, Phyh, Phyhd1, Phyhipl, Phykpl, Pi16, Pi4k2a, Pi4k2b, Pi4ka, Pi4kb, Pianp, Pias1, Pias2, Pias3, Pias4, Pibf1,
Picalm, Pick1, Pid1, Pidd1, Pierce2, Piezo1, Pif1, Piga, Pigb, Pigc, Pigf, Pigg, Pigh, Pigk, Pigl, Pigm, Pign, Pigo, Pigp, Pigq, Pigr, Pigs, Pigt, Pigu, Pigv,
Pigw, Pigx, Pigyl, Pigz, Pih1d1, Pih1d2, Pik3ap1, Pik3c2a, Pik3c2b, Pik3c2g, Pik3c3, Pik3ca, Pik3cb, Pik3cd, Pik3cg, Pik3ip1, Pik3r1, Pik3r2, Pik3r3, Pik3r4, Pik3r5, Pik3r6, Pikfyve, Pilra, Pilrb1,
Pim2, Pim3, Pimreg, Pin1, Pin4, Pink1, Pinlyp, Pinx1, Pip, Pip4k2a, Pip4k2b, Pip4k2c, Pip4p1, Pip4p2, Pip5k1a, Pip5k1b, Pip5k1c, Pip5kl1, Pipox, Pir, Pisd, Pithd1, Pitpna, Pitpnb, Pitpnc1,
Pitpnm1, Pitpnm2, Pitpnm3, Pitrm1, Pitx2, Pitx3, Piwil4, Pja1, Pja2, Pjvk, Pkd1, Pkd2, Pkd2l2, Pkdcc, Pkdrej, Pkhd1, Pkhd1l1, Pkia, Pkib, Pkig, Pklr, Pkm, Pkmyt1, Pkn1, Pkn2,
Pkn3, Pknox1, Pknox2, Pkp2, Pkp3, Pkp4, Pla1a, Pla2g10, Pla2g12a, Pla2g12b, Pla2g15, Pla2g2c, Pla2g2d, Pla2g2e, Pla2g2f, Pla2g4a, Pla2g4b, Pla2g4d, Pla2g4e, Pla2g4f, Pla2g5, Pla2g6, Pla2g7, Pla2r1, Plaa,
Plaat1, Plaat3, Plaat5, Plac1, Plac8, Plac8l1, Plag1, Plagl1, Plagl2, Plat, Plau, Plaur, Plb1, Plbd2, Plcb1, Plcb2, Plcb3, Plcb4, Plcd1, Plcd3, Plce1, Plcg1, Plcg2, Plch1, Plch2,
Plcl1, Plcl2, Plcxd1, Plcxd2, Plcz1, Pld1, Pld2, Pld3, Pld4, Pld6, Plec, Plek, Plek2, Plekha1, Plekha2, Plekha3, Plekha4, Plekha5, Plekha6, Plekha7, Plekha8, Plekhb1, Plekhb2, Plekhd1, Plekhf1,
Plekhf2, Plekhg1, Plekhg2, Plekhg3, Plekhg4, Plekhg5, Plekhg6, Plekhh1, Plekhh2, Plekhh3, Plekhj1, Plekhm1, Plekhm2, Plekhm3, Plekho1, Plekho2, Plekhs1, Plet1, Plg, Plgrkt, Plin2, Plin3, Plin5, Plk1, Plk2,
Plk3, Plk4, Pllp, Plod1, Plod2, Plod3, Plp1, Plp2, Plpbp, Plpp1, Plpp2, Plpp3, Plpp4, Plpp5, Plpp6, Plpp7, Plppr1, Plppr2, Plppr4, Plrg1, Pls1, Pls3, Plscr1, Plscr2, Plscr3,
Plscr4, Pltp, Plxdc2, Plxna1, Plxna2, Plxna3, Plxnb1, Plxnb2, Plxnb3, Plxnc1, Plxnd1, Pm20d1, Pm20d2, Pmaip1, Pmel, Pmepa1, Pmf1, Pmis2, Pml, Pmm1, Pmm2, Pmp22, Pmpca, Pmpcb, Pms1,
Pms2, Pmvk, Pnck, Pnisr, Pnkd, Pnkp, Pnldc1, Pnliprp1, Pnma1, Pnma5, Pnma6e, Pnma8b, Pnn, Pno1, Pnp, Pnpla1, Pnpla2, Pnpla3, Pnpla6, Pnpla7, Pnpla8, Pnpo, Pnpt1, Pnrc1, Pnrc2,
Poc1a, Poc1b, Poc5, Podnl1, Podxl, Podxl2, Pof1b, Pofut1, Pofut2, Pofut4, Pogk, Poglut1, Poglut2, Pogz, Pola1, Pola2, Polb, Pold1, Pold2, Pold3, Pold4, Poldip2, Poldip3, Pole, Pole2,
Pole3, Pole4, Polg, Polg2, Polh, Poli, Polk, Poll, Polm, Poln, Polq, Polr1a, Polr1b, Polr1c, Polr1d, Polr1e, Polr1f, Polr1g, Polr1h, Polr1has, Polr2a, Polr2b, Polr2c, Polr2d, Polr2e,
Polr2f, Polr2g, Polr2h, Polr2i, Polr2j, Polr2k, Polr2l, Polr2m, Polr3a, Polr3b, Polr3c, Polr3d, Polr3e, Polr3f, Polr3g, Polr3gl, Polr3h, Polr3k, Polrmt, Pom121, Pom121l2, Pomgnt1, Pomgnt2, Pomk, Pomp,
Pomt1, Pomt2, Pon2, Pon3, Pop1, Pop4, Pop5, Pop7, Popdc2, Por, Porcn, Postn, Pot1a, Pot1b, Pou1f1, Pou2af1, Pou2af3, Pou2f1, Pou2f2, Pou4f1, Pou4f2, Pou5f1, Pou6f1, Pou6f2, Ppa1,
Ppa2, Ppan, Ppara, Ppard, Ppargc1a, Ppargc1b, Ppat, Ppcdc, Ppcs, Ppdpf, Ppfia1, Ppfia3, Ppfia4, Ppfibp1, Ppfibp2, Pphln1, Ppia, Ppib, Ppid, Ppie, Ppif, Ppig, Ppih, Ppil1, Ppil2,
Ppil3, Ppil4, Ppil6, Ppip5k1, Ppip5k2, Ppl, Ppm1a, Ppm1b, Ppm1d, Ppm1f, Ppm1g, Ppm1h, Ppm1j, Ppm1k, Ppm1l, Ppm1m, Ppm1n, Ppme1, Ppox, Ppp1ca, Ppp1cb, Ppp1cc, Ppp1r10, Ppp1r11, Ppp1r12a,
Ppp1r12b, Ppp1r12c, Ppp1r13b, Ppp1r13l, Ppp1r14a, Ppp1r14b, Ppp1r14d, Ppp1r15a, Ppp1r15b, Ppp1r16a, Ppp1r16b, Ppp1r17, Ppp1r18, Ppp1r1b, Ppp1r1c, Ppp1r2, Ppp1r21, Ppp1r26, Ppp1r35, Ppp1r36, Ppp1r36dn, Ppp1r37, Ppp1r3b, Ppp1r3c, Ppp1r3e,
Ppp1r3f, Ppp1r42, Ppp1r7, Ppp1r8, Ppp1r9a, Ppp1r9b, Ppp2ca, Ppp2cb, Ppp2r1a, Ppp2r1b, Ppp2r2a, Ppp2r2d, Ppp2r3a, Ppp2r3c, Ppp2r3d, Ppp2r5a, Ppp2r5b, Ppp2r5c, Ppp2r5d, Ppp2r5e, Ppp3ca, Ppp3cb, Ppp3cc, Ppp3r1, Ppp4c,
Ppp4r1, Ppp4r2, Ppp4r3a, Ppp4r3b, Ppp4r4, Ppp5c, Ppp6c, Ppp6r1, Ppp6r3, Pprc1, Ppt1, Ppt2, Pptc7, Ppwd1, Pqbp1, Pradc1, Praf2, Prag1, Pram1, Prame62, Pramel12, Pramel15, Pramel30, Prc1, Prcc,
Prcd, Prcp, Prdm1, Prdm10, Prdm11, Prdm15, Prdm16, Prdm2, Prdm4, Prdm9, Prdx1, Prdx2, Prdx3, Prdx4, Prdx5, Prdx6, Preb, Prelid1, Prelid2, Prelid3a, Prelid3b, Prelp, Prep, Prepl, Prex1,
Prex2, Prf1, Prg4, Prickle1, Prickle2, Prickle3, Prickle4, Prim1, Prim2, Primpol, Prkaa1, Prkaa2, Prkab1, Prkab2, Prkaca, Prkacb, Prkag1, Prkag2, Prkag3, Prkar1a, Prkar1b, Prkar2a, Prkar2b, Prkca, Prkcb,
Prkcd, Prkce, Prkcg, Prkch, Prkci, Prkcq, Prkcsh, Prkcz, Prkd2, Prkd3, Prkdc, Prkg1, Prkg2, Prkn, Prkra, Prkrip1, Prkx, Prl2c3, Prl3c1, Prl5a1, Prl6a1, Prlhr, Prlr, Prm3, Prmt2,
Prmt3, Prmt5, Prmt6, Prmt7, Prmt8, Prmt9, Prn, Prnd, Prnp, Prob1, Proc, Proca1, Procr, Prodh, Prodh2, Prok1, Prokr1, Prol1, Prom2, Prop1, Prorp, Prorsd1, Pros1, Proser1, Proser2,
Proser3, Prox1, Prox2, Proz, Prpf18, Prpf19, Prpf3, Prpf31, Prpf38a, Prpf38b, Prpf39, Prpf4, Prpf40a, Prpf40b, Prpf4b, Prpf6, Prpf8, Prps1, Prps1l3, Prps2, Prpsap1, Prpsap2, Prr11, Prr12, Prr13,
Prr14, Prr14l, Prr15, Prr15l, Prr16, Prr18, Prr27, Prr29, Prr3, Prr5, Prr5l, Prr7, Prr9, Prrc1, Prrc2a, Prrc2b, Prrc2c, Prrg1, Prrg2, Prrg4, Prrt1, Prrt2, Prrt4, Prrx1, Prss12,
Prss16, Prss2, Prss23, Prss27, Prss32, Prss36, Prss41, Prss43, Prss46, Prss48, Prss50, Prss53, Prss8, Prtg, Prtn3, Prune1, Prx, Prxl2a, Prxl2b, Prxl2c, Psap, Psapl1, Psat1, Psd, Psd3,
Psd4, Psen1, Psen2, Psenen, Psg16, Psg18, Psg27, Psip1, Pskh1, Psma1, Psma2, Psma3, Psma4, Psma5, Psma6, Psma7, Psmb1, Psmb10, Psmb2, Psmb3, Psmb4, Psmb5, Psmb6, Psmb7, Psmb8,
Psmb9, Psmc1, Psmc2, Psmc3, Psmc3ip, Psmc4, Psmc5, Psmc6, Psmd1, Psmd10, Psmd11, Psmd12, Psmd13, Psmd14, Psmd2, Psmd3, Psmd4, Psmd5, Psmd6, Psmd7, Psmd8, Psmd9, Psme1, Psme2, Psme3,
Psme3ip1, Psme4, Psmf1, Psmg1, Psmg2, Psmg3, Psmg4, Psors1c2, Pspc1, Psph, Pspn, Psrc1, Pstk, Pstpip1, Pstpip2, Ptafr, Ptbp1, Ptbp2, Ptbp3, Ptcd1, Ptcd2, Ptcd3, Ptch1, Ptch2, Ptchd4,
Ptcra, Ptdss1, Ptdss2, Pten, Pter, Ptgds, Ptger1, Ptger2, Ptger4, Ptges, Ptges2, Ptges3, Ptges3l, Ptgfr, Ptgfrn, Ptgir, Ptgis, Ptgr1, Ptgr2, Ptgr3, Ptgs1, Ptgs2, Pthlh, Ptk2, Ptk2b,
Ptk6, Ptk7, Ptma, Ptms, Ptov1, Ptp4a1, Ptp4a2, Ptp4a3, Ptpa, Ptpdc1, Ptpn1, Ptpn11, Ptpn12, Ptpn13, Ptpn14, Ptpn18, Ptpn2, Ptpn21, Ptpn22, Ptpn23, Ptpn3, Ptpn4, Ptpn5, Ptpn6, Ptpn7,
Ptpn9, Ptpra, Ptprc, Ptprd, Ptpre, Ptprf, Ptprg, Ptprh, Ptprj, Ptprk, Ptprm, Ptprn2, Ptprr, Ptprs, Ptpru, Ptrh1, Ptrh2, Ptrhd1, Pts, Pttg1, Pttg1ip, Pttg1ip2, Ptx3, Ptx4, Pudp,
Puf60, Pum1, Pum2, Pum3, Pura, Purb, Purg, Pus1, Pus10, Pus3, Pus7, Pus7l, Pusl1, Pvr, Pwp1, Pwp2, Pwwp2a, Pwwp2b, Pwwp3a, Pwwp3b, Pxdc1, Pxdn, Pxk, Pxmp2, Pxmp4,
Pxn, Pxylp1, Pycard, Pycr1, Pycr2, Pycr3, Pygb, Pygl, Pygo2, Pym1, Pyroxd1, Pyroxd2, Pyurf, Pzp2, Qars1, Qdpr, Qki, Qng1, Qpctl, Qprt, Qrfp, Qrich1, Qrsl1, Qser1, Qsox1,
Qsox2, Qtgal, Qtman, Qtrt1, Qtrt2, R3hcc1, R3hcc1l, R3hdm1, R3hdm2, R3hdm4, Rab10, Rab11a, Rab11b, Rab11fip1, Rab11fip2, Rab11fip3, Rab11fip5, Rab12, Rab13, Rab14, Rab15, Rab17, Rab18, Rab19, Rab1a,
Rab1b, Rab20, Rab21, Rab22a, Rab23, Rab24, Rab25, Rab26, Rab27a, Rab28, Rab29, Rab2a, Rab2b, Rab30, Rab31, Rab32, Rab33b, Rab34, Rab35, Rab36, Rab37, Rab38, Rab39a, Rab39b, Rab3a,
Rab3c, Rab3d, Rab3gap1, Rab3gap2, Rab3il1, Rab3ip, Rab40b, Rab40c, Rab42, Rab43, Rab44, Rab4a, Rab4b, Rab5a, Rab5b, Rab5c, Rab5if, Rab6a, Rab7, Rab7b, Rab8a, Rab8b, Rab9, Rabac1, Rabep1,
Rabep2, Rabepk, Rabgap1, Rabgap1l, Rabgef1, Rabggta, Rabggtb, Rabif, Rabl2, Rabl3, Rabl6, Rac1, Rac2, Rac3, Racgap1, Rack1, Rad1, Rad17, Rad18, Rad21, Rad23a, Rad23b, Rad50, Rad51, Rad51ap1,
Rad51ap2, Rad51b, Rad51c, Rad51d, Rad52, Rad54b, Rad54l, Rad54l2, Rad9a, Rad9b, Radil, Rae1, Raet1e, Raf1, Rai1, Rai14, Rai2, Rala, Ralb, Ralbp1, Ralgapa1, Ralgapa2, Ralgapb, Ralgds, Ralgps1,
Ralgps2, Raly, Ramac, Ramacl, Ramp1, Ramp2, Ramp3, Ran, Ranbp1, Ranbp10, Ranbp17, Ranbp2, Ranbp3, Ranbp3l, Ranbp6, Ranbp9, Rangap1, Rangrf, Rap1a, Rap1b, Rap1gap, Rap1gap2, Rap1gds1, Rap2a, Rap2c,
Rapgef1, Rapgef2, Rapgef3, Rapgef4, Rapgef6, Rapgefl1, Raph1, Rapsn, Rara, Rarb, Rarg, Rarres1, Rarres2, Rars1, Rars2, Rasa1, Rasa2, Rasa3, Rasa4, Rasal1, Rasal2, Rasal3, Rasd1, Rasd2, Rasef,
Rasgef1a, Rasgrf2, Rasgrp1, Rasgrp2, Rasgrp3, Rasgrp4, Rasl10a, Rasl10b, Rasl11a, Rasl11b, Rasl12, Rasl2-9, Rassf1, Rassf10, Rassf2, Rassf3, Rassf4, Rassf5, Rassf6, Rassf7, Rassf8, Rassf9, Raver1, Raver2, Rb1,
Rb1cc1, Rbak, Rbbp4, Rbbp5, Rbbp6, Rbbp7, Rbbp8, Rbbp8nl, Rbbp9, Rbck1, Rbfa, Rbfox2, Rbfox3, Rbis, Rbks, Rbl1, Rbl2, Rbm10, Rbm11, Rbm12, Rbm12b1, Rbm12b2, Rbm14, Rbm15, Rbm15b,
Rbm17, Rbm18, Rbm19, Rbm20, Rbm22, Rbm25, Rbm26, Rbm27, Rbm28, Rbm3, Rbm33, Rbm34, Rbm38, Rbm39, Rbm4, Rbm41, Rbm42, Rbm43, Rbm45, Rbm46, Rbm47, Rbm48, Rbm4b, Rbm5, Rbm6,
Rbm7, Rbm8a, Rbms1, Rbms2, Rbms3, Rbmx, Rbmx2, Rbmxl1, Rbp1, Rbp2, Rbp3, Rbp4, Rbp7, Rbpj, Rbpjl, Rbpms, Rbsn, Rbx1, Rc3h1, Rc3h2, Rcan1, Rcan2, Rcan3, Rcbtb1, Rcbtb2,
Rcc1, Rcc1l, Rcc2, Rccd1, Rce1, Rchy1, Rcl1, Rcn1, Rcn2, Rcn3, Rcor1, Rcor2, Rcor3, Rcsd1, Rd3, Rd3l, Rdh1, Rdh10, Rdh11, Rdh12, Rdh13, Rdh14, Rdh16, Rdh16f1, Rdh16f2,
Rdh5, Rdh7, Rdh9, Rdm1, Rdx, Rec114, Rec8, Reck, Recql, Recql4, Recql5, Reep1, Reep2, Reep3, Reep4, Reep5, Reep6, Reg2, Rela, Relb, Relch, Rell1, Rell2, Relt, Rem2,
Ren1, Renbp, Rep15, Repin1, Reps1, Reps2, Rer1, Rere, Rerg, Resf1, Rest, Retnla, Retreg1, Retreg2, Retreg3, Retsat, Rev1, Rev3l, Rex1bd, Rexo1, Rexo2, Rexo4, Rexo5, Rfc1, Rfc2,
Rfc3, Rfc4, Rfc5, Rfesd, Rffl, Rfk, Rflna, Rflnb, Rfng, Rft1, Rftn1, Rftn2, Rfwd3, Rfx1, Rfx2, Rfx3, Rfx4, Rfx5, Rfx7, Rfxank, Rfxap, Rgcc, Rgl1, Rgl2, Rgl3,
Rgma, Rgmb, Rgn, Rgp1, Rgr, Rgs1, Rgs10, Rgs11, Rgs12, Rgs14, Rgs16, Rgs18, Rgs19, Rgs2, Rgs20, Rgs3, Rgs6, Rgs7, Rgs7bp, Rgs8, Rgs9, Rgs9bp, Rgsl1, Rhbdd1, Rhbdd2,
Rhbdd3, Rhbdf1, Rhbdf2, Rhbdl2, Rhbg, Rhcg, Rhd, Rheb, Rhebl1, Rhno1, Rhoa, Rhob, Rhobtb1, Rhobtb2, Rhobtb3, Rhoc, Rhod, Rhof, Rhog, Rhoh, Rhoj, Rhoq, Rhot1, Rhot2, Rhou,
Rhov, Rhox2h, Rhpn1, Rhpn2, Ribc1, Ric1, Ric8a, Ric8b, Rictor, Rida, Rif1, Rigi, Riiad1, Rilp, Rilpl1, Rilpl2, Rimkla, Rims3, Rin1, Rin2, Rin3, Ring1, Rinl, Rint1, Riok1,
Riok2, Riok3, Riox1, Riox2, Ripk1, Ripk2, Ripk3, Ripk4, Ripor1, Ripor2, Ripor3, Ripply1, Ripply2, Ripply3, Rit1, Rita1, Rlbp1, Rlf, Rlim, Rmc1, Rmdn1, Rmdn2, Rmdn3, Rmi1, Rmi2,
Rmnd1, Rmnd5a, Rmnd5b, Rmp64, Rnase1, Rnase10, Rnase11, Rnase4, Rnaseh1, Rnaseh2a, Rnaseh2b, Rnaseh2c, Rnasek, Rnasel, Rnd1, Rnd2, Rnd3, Rnf10, Rnf103, Rnf11, Rnf111, Rnf112, Rnf113a1, Rnf113a2, Rnf114,
Rnf115, Rnf121, Rnf122, Rnf123, Rnf125, Rnf126, Rnf128, Rnf13, Rnf130, Rnf135, Rnf138, Rnf139, Rnf14, Rnf141, Rnf144a, Rnf144b, Rnf145, Rnf146, Rnf149, Rnf150, Rnf152, Rnf157, Rnf166, Rnf167, Rnf168,
Rnf169, Rnf170, Rnf181, Rnf182, Rnf183, Rnf185, Rnf186, Rnf187, Rnf19a, Rnf19b, Rnf2, Rnf20, Rnf207, Rnf208, Rnf213, Rnf214, Rnf215, Rnf216, Rnf220, Rnf222, Rnf224, Rnf225, Rnf227, Rnf24, Rnf25,
Rnf26, Rnf31, Rnf32, Rnf34, Rnf38, Rnf39, Rnf4, Rnf40, Rnf41, Rnf43, Rnf44, Rnf5, Rnf6, Rnf7, Rnf8, Rnft1, Rnft2, Rngtt, Rnh1, Rnls, Rnmt, Rnpc3, Rnpep, Rnpepl1, Rnps1,
Ro60, Robo1, Robo2, Robo3, Robo4, Rock1, Rock2, Rogdi, Rom1, Romo1, Ropn1l, Ror1, Rora, Rorb, Rorc, Rp1, Rp2, Rp9, Rpa1, Rpa3, Rpain, Rpap1, Rpap2, Rpap3, Rpe,
Rpf1, Rpf2, Rpgr, Rpgrip1, Rpgrip1l, Rph3al, Rpia, Rpl10, Rpl10a, Rpl11, Rpl12, Rpl13, Rpl13a, Rpl14, Rpl15, Rpl17, Rpl18, Rpl18a, Rpl19, Rpl21, Rpl22, Rpl22l1, Rpl23, Rpl23a, Rpl24,
Rpl26, Rpl27, Rpl27a, Rpl28, Rpl29, Rpl3, Rpl30, Rpl31, Rpl32, Rpl34, Rpl35, Rpl35a, Rpl36, Rpl36a, Rpl37, Rpl37a, Rpl38, Rpl39, Rpl3l, Rpl4, Rpl41, Rpl5, Rpl6, Rpl7, Rpl7a,
Rpl7l1, Rpl8, Rpl9, Rpl9-ps1, Rplp0, Rplp1, Rplp2, Rpn1, Rpn2, Rpp14, Rpp21, Rpp25l, Rpp30, Rpp38, Rpp40, Rprd1a, Rprd1b, Rprd2, Rprm, Rps10, Rps11, Rps12, Rps13, Rps14, Rps15,
Rps15a, Rps16, Rps17, Rps18, Rps19, Rps19bp1, Rps2, Rps20, Rps21, Rps23, Rps23rg1, Rps24, Rps25, Rps26, Rps27, Rps27a, Rps27l, Rps28, Rps29, Rps3, Rps3a1, Rps4x, Rps5, Rps6, Rps6ka1,
Rps6ka2, Rps6ka3, Rps6ka4, Rps6ka5, Rps6kb1, Rps6kb2, Rps6kc1, Rps6kl1, Rps7, Rps8, Rps9, Rpsa, Rptor, Rpusd1, Rpusd2, Rpusd3, Rpusd4, Rrad, Rraga, Rragb, Rragc, Rragd, Rras, Rras2, Rrbp1,
Rreb1, Rrh, Rrm1, Rrm2, Rrm2b, Rrn3, Rrp1, Rrp12, Rrp15, Rrp1b, Rrp36, Rrp7a, Rrp8, Rrp9, Rrs1, Rsad1, Rsad2, Rsbn1, Rsbn1l, Rsf1, Rskr, Rsl1, Rsl1d1, Rsl24d1, Rsph1,
Rsph10b, Rsph3a, Rsph3b, Rsph4a, Rsph6a, Rsph9, Rspo1, Rspry1, Rsrc1, Rsrc2, Rsrp1, Rsu1, Rtca, Rtcb, Rtel1, Rtf1, Rtf2, Rtkn, Rtkn2, Rtl4, Rtl5, Rtl6, Rtl8b, Rtl9, Rtn2,
Rtn3, Rtn4, Rtn4ip1, Rtn4r, Rtn4rl1, Rtn4rl2, Rtp3, Rtp4, Rtraf, Rttn, Rubcn, Rubcnl, Rufy1, Rufy2, Rufy3, Rufy4, Rundc1, Rundc3a, Rundc3b, Runx1t1, Runx2, Runx3, Rusc1, Rusc2, Rusf1,
Ruvbl1, Ruvbl2, Rwdd1, Rwdd2a, Rwdd2b, Rwdd3, Rwdd4a, Rxfp3, Rxra, Rxrb, Rxrg, Rxylt1, Rybp, Ryk, Ryr1, S100a1, S100a10, S100a11, S100a13, S100a14, S100a16, S100a2, S100a3, S100a4, S100a5,
S100a6, S100a8, S100pbp, S1pr1, S1pr2, S1pr4, S1pr5, Saa1, Saa2, Saa4, Saal1, Sac3d1, Sack1a, Sack1b, Sack1c, Sack1d, Sack1e, Sack1f, Sack1g, Sack1h, Sacm1l, Sacs, Sae1, Safb, Safb2,
Sag, Sall2, Sall4, Samd1, Samd10, Samd11, Samd12, Samd13, Samd14, Samd15, Samd3, Samd4, Samd5, Samd8, Samd9l, Samhd1, Samm50, Samsn1, Samtor, Sanbr, Sap25, Sap30, Sap30bp, Sap30l, Sapcd1,
Sapcd2, Sar1a, Sar1b, Saraf, Sardh, Sarm1, Sarnp, Sars1, Sars2, Sart1, Sart3, Sash1, Sash3, Sass6, Sat1, Sat2, Satb1, Satb2, Satl1, Sav1, Saxo1, Saxo2, Saxo5, Saxo6, Saysd1,
Sbds, Sbf1, Sbf2, Sbk1, Sbk2, Sbk3, Sbno1, Sbno2, Sbsn, Sc5d, Scaf1, Scaf11, Scaf4, Scaf8, Scai, Scamp1, Scamp2, Scamp3, Scamp4, Scamp5, Scand1, Scap, Scara3, Scara5, Scarb1,
Scarb2, Scarf2, Sccpdh, Scd1, Scd2, Scd3, Scd4, Scfd1, Scfd2, Scg2, Scg3, Scg5, Scgb1a1, Scgb1c1, Scgb2b24, Scgb2b27, Scgn, Schip1, Scimp, Scin, Sclt1, Scly, Scmh1, Scml2, Scml4,
Scn1a, Scn1b, Scn2a, Scn2b, Scn3a, Scn5a, Scn8a, Scn9a, Scnm1, Scnn1a, Scnn1b, Scnn1g, Sco1, Sco2, Scoc, Scp2, Scpep1, Scrib, Scrn2, Scrn3, Scrt1, Scrt2, Sct, Scube1, Scx,
Scyl1, Scyl2, Scyl3, Sdad1, Sdc1, Sdc2, Sdc3, Sdc4, Sdcbp, Sdcbp2, Sdccag8, Sde2, Sdf2, Sdf2l1, Sdf4, Sdha, Sdhaf2, Sdhaf3, Sdhaf4, Sdhb, Sdhc, Sdhd, Sdk1, Sdk2, Sdr16c5,
Sdr39u1, Sdr42e1, Sdr9c7, Sdsl, Sec11a, Sec11c, Sec13, Sec14l1, Sec14l2, Sec14l4, Sec14l5, Sec16a, Sec16b, Sec22a, Sec22b, Sec22c, Sec23a, Sec23b, Sec23ip, Sec24a, Sec24b, Sec24c, Sec24d, Sec31a, Sec61a1,
Sec61a2, Sec61b, Sec61bl, Sec61g, Sec62, Sec63, Secisbp2, Secisbp2l, Sectm1a, Sectm1b, Seh1l, Sel1l, Sel1l2, Sel1l3, Sele, Selenbp1, Selenbp2, Selenof, Selenoh, Selenoi, Selenok, Selenom, Selenon, Selenoo, Selenop,
Selenos, Selenot, Selenow, Sell, Selp, Selplg, Sem1, Sema3a, Sema3b, Sema3c, Sema3d, Sema3e, Sema3f, Sema3g, Sema4a, Sema4b, Sema4c, Sema4d, Sema4f, Sema4g, Sema5a, Sema5b, Sema6a, Sema6b, Sema6c,
Sema6d, Sema7a, Semp2l2b, Senp1, Senp2, Senp3, Senp5, Senp6, Senp7, Senp8, Sephs1, Sephs2, Sepsecs, Septin1, Septin10, Septin11, Septin2, Septin4, Septin5, Septin6, Septin7, Septin8, Septin9, Serac1, Serbp1,
Serf1, Serf2, Sergef, Serhl, Serinc1, Serinc2, Serinc3, Serinc4, Serinc5, Serp1, Serp2, Serpina10, Serpina11, Serpina1b, Serpina1c, Serpina3f, Serpina3g, Serpina3i, Serpina3k, Serpina3m, Serpina3n, Serpina6, Serpina7, Serpinb10, Serpinb11,
Serpinb12, Serpinb1a, Serpinb2, Serpinb3a, Serpinb5, Serpinb6a, Serpinb6b, Serpinb8, Serpinb9, Serpinc1, Serpind1, Serpine1, Serpine2, Serpinf1, Serpinf2, Serping1, Serpinh1, Serpini1, Sertad1, Sertad2, Sertad3, Sertad4, Sesn1, Sesn2, Sesn3,
Sestd1, Set, Setbp1, Setd1a, Setd1b, Setd2, Setd3, Setd5, Setd6, Setd7, Setdb2, Setmar, Setx, Sez6, Sez6l2, Sf1, Sf3a1, Sf3a2, Sf3a3, Sf3b1, Sf3b2, Sf3b3, Sf3b4, Sf3b6, Sfi1,
Sfmbt1, Sfn, Sfpq, Sfr1, Sfrp1, Sfrp2, Sfrp5, Sfswap, Sft2d1, Sft2d2, Sftpb, Sftpd, Sfxn1, Sfxn2, Sfxn3, Sfxn4, Sfxn5, Sgcb, Sgcd, Sgf29, Sgip1, Sgk1, Sgk2, Sgk3, Sgms1,
Sgms2, Sgo1, Sgo2, Sgpl1, Sgpp1, Sgsh, Sgsm1, Sgsm2, Sgsm3, Sgta, Sgtb, Sh2b1, Sh2b2, Sh2b3, Sh2d1a, Sh2d2a, Sh2d3c, Sh2d4a, Sh2d5, Sh2d6, Sh3bgr, Sh3bgrl, Sh3bgrl2, Sh3bgrl3, Sh3bp1,
Sh3bp2, Sh3bp4, Sh3bp5, Sh3bp5l, Sh3d19, Sh3gl1, Sh3gl2, Sh3gl3, Sh3glb1, Sh3glb2, Sh3kbp1, Sh3pxd2a, Sh3pxd2b, Sh3rf1, Sh3rf2, Sh3rf3, Sh3tc1, Sh3tc2, Sh3yl1, Shank1, Shank2, Shank3, Sharpin, Shb, Shc1,
Shc4, Shcbp1, Shcbp1l, Shf, Shfl, Shisa2, Shisa4, Shisa5, Shisa7, Shisa8, Shisal2a, Shisal2b, Shkbp1, Shld1, Shld2, Shmt1, Shmt2, Shoc2, Shox2, Shpk, Shprh, Shq1, Shroom1, Shroom2, Shroom3,
Shroom4, Siae, Siah1a, Siah1b, Siah2, Siah3, Sidt1, Sidt2, Sigirr, Siglec15, Siglecg, Sigmar1, Sik1, Sik2, Sik3, Sike1, Sil1, Simc1, Sin3a, Sin3b, Sinhcaf, Sipa1, Sipa1l1, Sipa1l2, Sipa1l3,
Sir2l1, Siral2, Sirpa, Sirpd, Sirt1, Sirt2, Sirt3, Sirt4, Sirt6, Sirt7, Sis, Sit1, Siva1, Six1, Six3, Six4, Six5, Ska1, Ska2, Ska3, Skap1, Skap2, Ski, Skic2, Skic3,
Skic8, Skida1, Skil, Skint2, Skint3, Skint5, Skint7, Skint8, Skint9, Skp1, Skp2, Sla, Sla2, Slain1, Slain2, Slamf1, Slamf6, Slamf7, Slamf8, Slamf9, Slbp, Slc10a1, Slc10a2, Slc10a3, Slc10a5,
Slc10a6, Slc10a7, Slc11a1, Slc11a2, Slc12a2, Slc12a3, Slc12a4, Slc12a5, Slc12a6, Slc12a7, Slc12a8, Slc12a9, Slc13a1, Slc13a2, Slc13a3, Slc13a4, Slc13a5, Slc14a1, Slc14a2, Slc15a2, Slc15a3, Slc15a4, Slc15a5, Slc16a1, Slc16a10,
Slc16a11, Slc16a12, Slc16a13, Slc16a14, Slc16a2, Slc16a3, Slc16a4, Slc16a5, Slc16a6, Slc16a7, Slc16a9, Slc17a1, Slc17a2, Slc17a5, Slc17a6, Slc17a9, Slc18a1, Slc18a2, Slc18b1, Slc19a1, Slc19a2, Slc19a3, Slc1a1, Slc1a2, Slc1a3,
Slc1a4, Slc1a5, Slc1a6, Slc20a1, Slc20a2, Slc22a1, Slc22a15, Slc22a17, Slc22a21, Slc22a23, Slc22a26, Slc22a27, Slc22a28, Slc22a29, Slc22a3, Slc22a30, Slc22a4, Slc22a5, Slc22a7, Slc23a1, Slc23a2, Slc23a4, Slc24a2, Slc24a3, Slc24a4,
Slc24a5, Slc25a1, Slc25a10, Slc25a11, Slc25a12, Slc25a13, Slc25a14, Slc25a15, Slc25a16, Slc25a17, Slc25a18, Slc25a19, Slc25a2, Slc25a20, Slc25a21, Slc25a22, Slc25a23, Slc25a25, Slc25a26, Slc25a27, Slc25a28, Slc25a29, Slc25a3, Slc25a30, Slc25a32,
Slc25a33, Slc25a34, Slc25a35, Slc25a36, Slc25a38, Slc25a39, Slc25a4, Slc25a40, Slc25a42, Slc25a43, Slc25a44, Slc25a45, Slc25a46, Slc25a47, Slc25a48, Slc25a5, Slc25a51, Slc25a53, Slc25a54, Slc26a11, Slc26a2, Slc26a3, Slc26a4, Slc26a5, Slc26a6,
Slc26a7, Slc26a9, Slc27a1, Slc27a2, Slc27a3, Slc27a4, Slc27a5, Slc27a6, Slc28a2, Slc28a3, Slc29a1, Slc29a2, Slc29a3, Slc2a1, Slc2a10, Slc2a12, Slc2a2, Slc2a3, Slc2a4, Slc2a5, Slc2a6, Slc2a8, Slc2a9, Slc30a1, Slc30a2,
Slc30a3, Slc30a4, Slc30a5, Slc30a6, Slc30a7, Slc30a9, Slc31a1, Slc31a2, Slc32a1, Slc33a1, Slc33a2, Slc34a2, Slc34a3, Slc35a1, Slc35a2, Slc35a3, Slc35a4, Slc35a5, Slc35b1, Slc35b2, Slc35b3, Slc35b4, Slc35c1, Slc35d1, Slc35d2,
Slc35d3, Slc35e1, Slc35e2, Slc35e3, Slc35e4, Slc35f1, Slc35f2, Slc35f5, Slc35f6, Slc35g1, Slc35h1, Slc36a1, Slc36a4, Slc37a1, Slc37a2, Slc37a3, Slc37a4, Slc38a1, Slc38a10, Slc38a12, Slc38a2, Slc38a3, Slc38a6, Slc38a7, Slc38a8,
Slc38a9, Slc39a1, Slc39a10, Slc39a11, Slc39a13, Slc39a14, Slc39a2, Slc39a3, Slc39a4, Slc39a5, Slc39a6, Slc39a7, Slc39a8, Slc39a9, Slc3a2, Slc40a1, Slc41a1, Slc41a2, Slc41a3, Slc43a1, Slc43a2, Slc44a1, Slc44a2, Slc44a3, Slc45a2,
Slc45a3, Slc45a4, Slc46a1, Slc46a3, Slc47a1, Slc47a2, Slc48a1, Slc49a3, Slc49a4, Slc4a1, Slc4a11, Slc4a1ap, Slc4a2, Slc4a3, Slc4a7, Slc4a8, Slc4a9, Slc50a1, Slc51b, Slc52a2, Slc52a3, Slc5a1, Slc5a11, Slc5a12, Slc5a3,
Slc5a4a, Slc5a5, Slc5a6, Slc5a8, Slc5a9, Slc60a1, Slc60a2a, Slc60a2b, Slc60a2c, Slc61a1, Slc66a1, Slc66a2, Slc66a3, Slc67a1, Slc67a2, Slc68a1, Slc68a2, Slc6a12, Slc6a13, Slc6a14, Slc6a15, Slc6a16, Slc6a17, Slc6a18, Slc6a19,
Slc6a21, Slc6a4, Slc6a6, Slc6a8, Slc6a9, Slc71a2, Slc72a1, Slc75a1, Slc7a1, Slc7a10, Slc7a11, Slc7a15, Slc7a2, Slc7a4, Slc7a5, Slc7a6, Slc7a6os, Slc7a7, Slc7a8, Slc7a9, Slc8b1, Slc9a1, Slc9a2, Slc9a4, Slc9a5,
Slc9a6, Slc9a7, Slc9a8, Slc9a9, Slc9b1, Slc9b2, Slc9c1, Slc9d1, Slco1a1, Slco1a4, Slco1a5, Slco1a6, Slco1a7, Slco1c1, Slco2a1, Slco2b1, Slco3a1, Slco4a1, Slco4c1, Slco5a1, Slf1, Slf2, Slfn1, Slfn14, Slfn2,
Slfn3, Slfn4, Slfn5, Slfn8, Slfn9, Slirp, Slit1, Slit2, Slit3, Slk, Slmap, Slpi, Sltm, Slu7, Slx, Slx1b, Slx4, Slx4ip, Slx9, Smad1, Smad2, Smad3, Smad4, Smad5, Smad6,
Smad7, Smagp, Smap1, Smap2, Smarca1, Smarca4, Smarca5, Smarcad1, Smarcal1, Smarcb1, Smarcc1, Smarcc2, Smarcd1, Smarcd2, Smarcd3, Smarce1, Smc1a, Smc2, Smc3, Smc4, Smc5, Smc6, Smchd1, Smco2, Smcp,
Smcr8, Smdt1, Smg1, Smg5, Smg6, Smg7, Smg8, Smg9, Smim1, Smim10l1, Smim10l2a, Smim11, Smim12, Smim13, Smim14, Smim15, Smim17, Smim19, Smim20, Smim22, Smim24, Smim29, Smim3, Smim30, Smim33,
Smim35, Smim5, Smim7, Smim8, Smlr1, Smn1, Smndc1, Smo, Smok2b, Smox, Smpd1, Smpd2, Smpd3, Smpd4, Smpd5, Smpdl3a, Smpdl3b, Smpx, Smr2, Sms, Smtn, Smtnl2, Smu1, Smurf1, Smurf2,
Smyd1, Smyd2, Smyd3, Smyd4, Smyd5, Snai1, Snai2, Snai3, Snap23, Snap29, Snap47, Snapc1, Snapc2, Snapc3, Snapc4, Snapc5, Snapin, Sncaip, Sncb, Snd1, Sned1, Snf8, Snhg16, Snip1, Snn,
Snph, Snrk, Snrnp200, Snrnp25, Snrnp27, Snrnp35, Snrnp40, Snrnp48, Snrnp70, Snrpa, Snrpa1, Snrpb, Snrpb2, Snrpc, Snrpd1, Snrpd2, Snrpd3, Snrpe, Snrpf, Snrpg, Snrpn, Snta1, Sntb1, Sntb2, Sntg2,
Snu13, Snupn, Snurf, Snw1, Snx1, Snx10, Snx11, Snx12, Snx13, Snx14, Snx15, Snx16, Snx17, Snx18, Snx19, Snx2, Snx20, Snx21, Snx22, Snx24, Snx25, Snx27, Snx29, Snx3, Snx30

Transcription factor: Stat5a (signal transducer and activator of transcription 5A)
